Guanidinoacetate Methyltransferase Deficiency (GAMT Deficiency)
Homo sapiens, SMPDB, Enrichment Map gene sets

Identifier: SMP0000188

Genes (20):
- CPS1 (carbamoyl-phosphate synthase 1)
- PYCR2 (pyrroline-5-carboxylate reductase 2)
- GAMT (guanidinoacetate N-methyltransferase)
- ARG1 (arginase 1)
- NOS1 (nitric oxide synthase 1)
- GATM (glycine amidinotransferase)
- ALDH4A1 (aldehyde dehydrogenase 4 family member A1)
- CKB (creatine kinase B)
- P4HA3 (prolyl 4-hydroxylase subunit alpha 3)
- ASL (argininosuccinate lyase)
- OTC (ornithine transcarbamylase)
- SLC25A15 (solute carrier family 25 member 15)
- ASS1 (argininosuccinate synthase 1)
- DAO (D-amino acid oxidase)
- OAT (ornithine aminotransferase)
- PRODH (proline dehydrogenase 1)
- RARS2 (arginyl-tRNA synthetase 2, mitochondrial)
- EPRS1 (glutamyl-prolyl-tRNA synthetase 1)
- GLUD1 (glutamate dehydrogenase 1)
- GOT1 (glutamic-oxaloacetic transaminase 1)
